SANBR (Homo sapiens): relations recorded in MSigDB transcription factor motif sets

SANBR has its expression controlled by FOXO4; LEF1; PAX5; PCBP1; SP1.